Organism: Danio rerio
Source: FishEnrichr library GO Molecular Function 2018
Set type: genes annotated to a Gene Ontology molecular function

Genes (15):
gem grm2b LOC100002134 rem1 rem2 rrad slc30a1a slc30a1b stim1a stim1b stim2a stim2b tspan13a tspan13b zgc:153157

Set: calcium channel regulator activity (GO:0005246)
